Organism: Homo sapiens
Source: MSigDB 2026.2.Hs, Human Phenotype Ontology

Members (6):
CASP10 FAS FASLG FOXN1 NSMCE3 RAB27A

Gene list: HP_REDUCED_DELAYED_HYPERSENSITIVITY
Reduced delayed hypersensitivity. Decreased ability to react to a delayed hypersensitivity skin test. [https://orcid.org/0000-0002-0736-9199]
Exact source: HP:0002972
